Organism: Homo sapiens
Source: miEAA, miRWalk GO mature

microRNAs (10):
- hsa-miR-1-3p
- hsa-miR-124-3p
- hsa-miR-1307-3p
- hsa-miR-155-5p
- hsa-miR-186-5p
- hsa-miR-24-3p
- hsa-miR-26a-5p
- hsa-miR-26b-5p
- hsa-miR-92a-3p
- hsa-miR-93-5p

microRNA set: GO2000772 regulation of cellular senescence
